# glutamyl-tRNA(Gln) amidotransferase complex

Organism: Bos taurus
Source: Gene Ontology annotations
Aspect: cellular component
Evidence codes: IBA biological aspect of ancestor; IEA electronic annotation

A protein complex that possesses glutamyl-tRNA(Gln) amidotransferase activity, and therefore creates Gln-tRNA by amidating Glu-tRNA; usually composed of 3 subunits: A, B, and C. Note that the C subunit may not be required in all organisms.

Genes annotated directly (3):
- GATC (glutamyl-tRNA amidotransferase subunit C): part of, IBA; IEA
- GATB (glutamyl-tRNA amidotransferase subunit B): part of, IEA
- QRSL1 (glutaminyl-tRNA amidotransferase subunit QRSL1): part of, IEA; IBA

Identifier: GO:0030956
Parent terms: is a intracellular protein-containing complex; is a catalytic complex
